# CD16 monocyte, bonemarrow pelvis

Organism: Homo sapiens
Source: Human Reference Atlas ASCT+B tables
Organ: bonemarrow pelvis

Gene markers (6):
- FCGR3A (Fc gamma receptor IIIa)
- LST1 (leukocyte specific transcript 1)
- CXCL16 (C-X-C motif chemokine ligand 16)
- MS4A7 (membrane spanning 4-domains A7)
- HES4 (hes family bHLH transcription factor 4)
- IFITM3 (interferon induced transmembrane protein 3)

Protein markers (9):
- CD10-
- CD117-
- CD123lo
- CD14-
- CD300E (CD300e molecule)
- CD34-
- CD38+
- CD64hi
- CLEC12Ahi

Located in: Bone marrow
